Organism: Sus scrofa
Source: Gene Ontology annotations
Aspect: biological process
Evidence codes: IBA biological aspect of ancestor; IEA electronic annotation; ISS sequence or structural similarity

Genes annotated directly (2):
- IGFBP2 (insulin like growth factor binding protein 2): involved in, ISS; IBA
- ZFAND2B (zinc finger AN1-type containing 2B): involved in, IEA

Genes annotated directly: involved in, IBA (4):
IGFBP4, IGFBP1, IGFBP5, IGFBP3

Further genes annotated to more specific terms (4):
WNT1, BMP2, INPPL1, CILP

GO term: regulation of insulin-like growth factor receptor signaling pathway
Any process that modulates the frequency, rate or extent of insulin-like growth factor receptor signaling.
Identifier: GO:0043567
Synonyms: regulation of IGF receptor signaling pathway; regulation of IGF receptor signalling pathway; regulation of insulin-like growth factor receptor signalling pathway
Parent terms: is a regulation of signal transduction
Regulates: regulates insulin-like growth factor receptor signaling pathway
Child terms with annotated genes: positive regulation of insulin-like growth factor receptor signaling pathway (1); negative regulation of insulin-like growth factor receptor signaling pathway (3)
